GO term: response to manganese ion
Species: Mus musculus
Database: Gene Ontology annotations
Description: Any process that results in a change in state or activity of a cell or an organism (in terms of movement, secretion, enzyme production, gene expression, etc.) as a result of a manganese ion stimulus.
Identifier: GO:0010042
Synonyms: response to manganese
Parent terms: is a response to metal ion
Child terms with annotated genes: cellular response to manganese ion (10)
Aspect: biological process
Evidence codes: IEA electronic annotation; ISO sequence orthology; ISS sequence or structural similarity

Genes annotated directly (4):
- D2hgdh (D-2-hydroxyglutarate dehydrogenase): involved in, ISO; ISS PMID:15070399
- Atp7a (ATPase, copper transporting, alpha polypeptide): involved in, ISO
- Slc11a2 (solute carrier family 11 (proton-coupled divalent metal ion transporters), member 2): involved in, ISO
- Adam9 (ADAM metallopeptidase domain 9): involved in, ISO

Genes annotated directly: involved in, IEA (4):
Sod2, Gstk1, Tfrc, Tspo

Further genes annotated to more specific terms (10):
- A3galt2 (alpha 1,3-galactosyltransferase 2)
- Atf4 (activating transcription factor 4)
- Atp13a2 (ATPase type 13A2)
- Bace1 (beta-site APP cleaving enzyme 1)
- Eif2s1 (eukaryotic translation initiation factor 2, subunit 1 alpha)
- Hsp90b1 (heat shock protein 90, beta (Grp94), member 1)
- Ireb2 (iron responsive element binding protein 2)
- Lrrk2 (leucine-rich repeat kinase 2)
- Prkn (parkin RBR E3 ubiquitin protein ligase)
- Slfn14 (schlafen 14)
